GO term: AF-2 domain binding
Species: Homo sapiens
Database: Gene Ontology annotations
Description: Binding to an AF-2 protein domain, a highly conserved ligand-dependent transactivation domain which is essential for receptor-mediated transcriptional activation.
Identifier: GO:0050682
Parent terms: is a protein domain specific binding
Aspect: molecular function
Evidence codes: IMP mutant phenotype; IPI physical interaction; ISS sequence or structural similarity

Genes annotated directly (4):
- ZNF653 (zinc finger protein 653): enables, IMP (has input UniProtKB:Q04752) PMID:12920234
- ESRRG (estrogen related receptor gamma): enables, ISS
- NR0B1 (nuclear receptor subfamily 0 group B member 1): enables, IPI with NR0B1 PMID:17686645
- PPARGC1B (PPARG coactivator 1 beta): enables, IPI with UniProtKB:Q800Q2 PMID:11854298
